response to hormone (GO:0009725)
Mus musculus, miEAA, GO Annotations indirect mature

microRNAs (99):
- mmu-let-7b-5p
- mmu-miR-101a-3p
- mmu-miR-106a-5p
- mmu-miR-106b-5p
- mmu-miR-10a-5p
- mmu-miR-10b-5p
- mmu-miR-1187
- mmu-miR-1198-5p
- mmu-miR-1199-5p
- mmu-miR-1224-5p
- mmu-miR-124-3p
- mmu-miR-125b-1-3p
- mmu-miR-129-5p
- mmu-miR-130a-3p
- mmu-miR-130b-3p
- mmu-miR-133a-3p
- mmu-miR-146a-5p
- mmu-miR-149-5p
- mmu-miR-150-5p
- mmu-miR-155-5p
- mmu-miR-17-5p
- mmu-miR-181a-5p
- mmu-miR-181b-5p
- mmu-miR-182-5p
- mmu-miR-1897-5p
- mmu-miR-1903
- mmu-miR-199a-3p
- mmu-miR-19a-3p
- mmu-miR-19b-3p
- mmu-miR-1a-3p
- mmu-miR-206-3p
- mmu-miR-207
- mmu-miR-20a-5p
- mmu-miR-20b-5p
- mmu-miR-214-3p
- mmu-miR-217-5p
- mmu-miR-21a-5p
- mmu-miR-221-3p
- mmu-miR-26a-5p
- mmu-miR-291b-3p
- mmu-miR-297b-3p
- mmu-miR-298-5p
- mmu-miR-29b-1-5p
- mmu-miR-301a-3p
- mmu-miR-301b-3p
- mmu-miR-3062-5p
- mmu-miR-3065-5p
- mmu-miR-3072-3p
- mmu-miR-3082-5p
- mmu-miR-3094-5p
- mmu-miR-30a-5p
- mmu-miR-30c-5p
- mmu-miR-3108-5p
- mmu-miR-324-3p
- mmu-miR-327
- mmu-miR-33-5p
- mmu-miR-335-3p
- mmu-miR-339-5p
- mmu-miR-340-5p
- mmu-miR-342-5p
- mmu-miR-344d-3p
- mmu-miR-344e-3p
- mmu-miR-344g-5p
- mmu-miR-362-5p
- mmu-miR-3964
- mmu-miR-410-3p
- mmu-miR-425-5p
- mmu-miR-450b-5p
- mmu-miR-466a-3p
- mmu-miR-466a-5p
- mmu-miR-466d-3p
- mmu-miR-466d-5p
- mmu-miR-466e-3p
- mmu-miR-466e-5p
- mmu-miR-466i-5p
- mmu-miR-466k
- mmu-miR-466l-3p
- mmu-miR-466l-5p
- mmu-miR-466p-5p
- mmu-miR-467g
- mmu-miR-484
- mmu-miR-489-3p
- mmu-miR-5101
- mmu-miR-511-3p
- mmu-miR-511-5p
- mmu-miR-5130
- mmu-miR-5133
- mmu-miR-539-5p
- mmu-miR-541-5p
- mmu-miR-669g
- mmu-miR-692
- mmu-miR-706
- mmu-miR-709
- mmu-miR-721
- mmu-miR-741-3p
- mmu-miR-7b-5p
- mmu-miR-876-5p
- mmu-miR-9-5p
- mmu-miR-93-5p
